Organism: Homo sapiens
Source: Harmonizome dataset GeneSigDB Published Gene Signatures
Set type: PubMedID
Association: gene-PubMedID associations by PubMedID of publication reporting gene signature
Measurement: association by data aggregation

Genes (77):
ABCC10, ADGRB2, BBS4, BDNF, BET1, BRD3, BRD8, CAPZA2, CASP7, CCHCR1, CLUH, CNOT9, CTF1, CUL9, CYP3A43, DDC, DST, EIF5B, EOLA2, EPHX1, ERI3, ETHE1, FUBP3, GLB1L2, GPSM2,
GUCY1A2, HSF1, HTR2B, IFNAR2, IGF2BP3, JAG1, JRK, KEAP1, LMO2, LRRC23, LSM1, LTB, MAN1A1, MAP4K5, MOCS3, MPZ, MRPL58, MRTFA, MYLK, NCOR2, NDUFB8, NEFM, NEURL4, OLR1, OVGP1,
PFDN4, PHC2, PKN2, POLR2F, POU6F1, PRKCH, PRR3, PSMA6, PXDC1, RAB11A, RAB27A, RAB29, RANBP1, RBBP6, RREB1, SCGB2A2, SFN, SLC16A3, SMPD1, SMURF1, SORBS2, ST14, SUPT6H, TAF1, TFEC,
TIMP1, ZBTB20

Gene list: 15604209-Table2a
Study: PMID:15604209
Link: http://genesigdb.org/genesigdb/signaturedetail.jsp?signatureId=15604209-Table2a
